# protein O-linked glycosylation via galactose

Organism: Drosophila melanogaster
Source: Gene Ontology annotations
Aspect: biological process
Evidence codes: ISS sequence or structural similarity

A glycoprotein biosynthetic process starting with the covalent linkage of galactose via a beta-glycosidic bond to the oxygen atom of the hydroxyl group of a hydroxyproline, a hydroxylysine, a serine or a threonine in a protein, which can be further elongated with the sequential addition of sugar units resulting in the formation of a protein O-linked glycan. Hydroxylysine modification occurs in the endoplasmic reticulum and is predominantly found in collagen. Hydroxyproline modification occurs in the Golgi and is found only in plant proteins.

Genes annotated directly (2):
- CG31915 (uncharacterized protein): involved in, ISS
- Plod (procollagen lysyl hydroxylase): involved in, ISS

Identifier: GO:0180062
Parent terms: is a protein O-linked glycosylation
